Organism: Homo sapiens
Source: miEAA, miRPathDB GO Cellular component mature

microRNAs (5):
- hsa-miR-7706
- hsa-miR-199a-5p
- hsa-miR-200c-3p
- hsa-miR-155-5p
- hsa-miR-135b-5p

microRNA set: apical junction complex
